Organism: Homo sapiens
Source: ChEA3 tissue library, lymphatic
Content: genes co-expressed with the factor in samples of this tissue

Co-expressed genes (300):
ELAPOR1, CALHM2, IPCEF1, IL23R, IFITM1, KIT, IFITM2, TRGC1, PTGDR, TRGV9, ZFP36L1, RP11-217O12.1, TRDC, CD200R1, BCAS1, RAPGEF6, SPINK2, KLRF2, OR7M1P, IL1R1, EMP3, LEKR1, IFNL1, TSPAN32, RP3-497J21.1,
ENPP1, TIAM1, FXYD5, SH2D1B, IL4I1, ZBTB16, FAM120B, PLEKHN1, LTA4H, TTLL10, RAB37, LIF, XCL2, RTKN2, NHERF1, LST1, TSPYL4, CEP83, ARHGAP15, PDE6G, XCL1, CD300LF, VWA5A, MSX2P1, SMAP1,
PIGM, KRT86, GLIPR2, TMEM229B, TBC1D31, TNFSF14, SCYL3, EFHC2, GPR68, SLC61A1, GALC, SCML4, EMBP1, RP11-705C15.2, RCBTB2, KRT83, GREM1, AC092566.1, INPP4B, STN1, KB-1396H2.2, KLRB1, CD47, SNAP29, WBP1LP1,
BCAS2P2, STK38, C16orf54, ARHGAP9, GIMAP6, TXK, PRAM1, SLC4A10, B3GNT7, RUNX2, SPN, AC006033.22, ZNF81, FLT3LG, CBLB, S100A4, EEF1DP3, AP000350.10, IL2RG, CAPG, NCALD, CYP24A1, TNFSF11, TNFRSF4, CAPN12,
CASS4, LIN52, CATSPER1, TADA1, RP4-738P11.3, SF3A3P2, MATN2, STK26, MARCHF6, RP11-204C16.4, IL27RA, RP11-694O4.1, ZNF764, PPP1R9A, LRTM1, BTBD9, PRH1, RP11-556O9.4, PLD6, LYPD4, SRGAP3, HMGN1P14, RHOXF2B, FOS, TES,
MTCYBP3, BIN2, EFCAB8, TRIM21, GIT2, PRRG3, RPL5P13, PLEKHF1, IL17RE, CDC42, HIF3A, COL4A4, DCUN1D1, ZNF488, ZNG1E, TMEM216, RGS16, RP5-1009N12.1, YWHAZ, TAPBP, RPA1, MAFF, RP1-131F15.2, KCNJ2, VRK3,
RP11-167N4.4, YWHAEP7, AK3P5, TNFSF13B, ARMC2, AC006509.7, SPATA4, RP11-396M11.1, TMIGD2, SLC60A2P1, TEC, MYOG, RP11-24B13.2, RP11-154D6.2, ZNF302, ZNF688, ATP5F1EP2, EPHA4, MLLT3, CD164, CARD9, CD200R1L, KRT81, PTPN7, AL078584.1,
ELOVL1, FARS2, TLDC2, CLIC3, FUT7, BMAL1, AC107982.4, ASTE1, SLC25A48, RPS6KA6, NEK8, SLA, PRR5, SLC25A35, RP11-420H19.3, SLC25A40, TBR1, SLC5A2, KLF12, DAZAP2, RP11-295B17.6, GBP1P1, HELZ, WIPF3, GOT2P3,
TTC31, STAC, MTMR8, MIXL1, B9D2, SENP5, MPZL3, ST8SIA1, UBAC2, COL23A1, AC000367.1, SPDYE21, PTPN4, CRIP1, FGF20, TDRKH, LCMT2, RIOX2, DRC2, USP8, RP11-113I24.1, ZC3H11B, RP11-863K10.4, MTND5P2, KCNJ15,
REC8, MEI1, DPF3, UBE3B, UBE2N, C11orf21, ATAD2B, NEUROD2, APOBEC3D, KLHL28, TPST2, KCTD7, UEVLD, RP11-266L9.4, BROX, MYD88, MARVELD2, AC107983.4, CCDC170, CCR6, NOL4L, CDK2AP2, SNAP91, CSF2, CIMAP1C,
OTUD5, CD300C, ABHD13, SHOX, EEF1A1P14, BTBD7P1, AHI1, ACSBG1, PIK3CD, B3GAT2, RNF207, EEF1A1P3, SALL4, ATF7IP2, ACTG1P14, SCN1B, ARL6IP5, PRMT2, UBIAD1, RP3-323K23.3, NOG, HS3ST1, RP11-95M15.2, HSPA4, CACNA2D4,
PIM2, HACD4, RP4-742C19.12, PREX1, SMYD3, LRRC4C, KLLN, CTD-2290C23.1, VLDLR, RP11-209A2.1, LIPH, SUMO1P3, ATG13, WDFY2, DHX35, GTF2IP13, RORC, RAB11FIP1, TRIM13, UBE2L6, ARMC7, SENP7, MYADML, S100A10, MAST4

Transcription factor: RARG (retinoic acid receptor gamma)
